GO term: mitotic cytokinesis, division site positioning
Species: Schizosaccharomyces pombe
Database: Gene Ontology annotations
Description: The process in which a contractile ring is positioned in a specific location during the mitotic cell cycle. This process is critical for both for both symmetric and asymmetric cell divisions.
Identifier: GO:1902408
Synonyms: mitotic cytokinesis, site selection
Parent terms: is a cytokinesis, division site positioning; is a mitotic cytokinetic process
Aspect: biological process
Evidence codes: EXP inferred from experiment; IMP mutant phenotype

Genes annotated directly (4):
- gef2 (RhoGEF Gef2): involved in, EXP PMID:23966468
- kin1 (MARK/PAR-1 kinase Kin1): involved in, IMP PMID:15050371
- mid1 (anillin-related medial ring protein Mid1): involved in, EXP PMID:15928091; EXP PMID:19427212; IMP PMID:9852154
- nod1 (protein Nod1): involved in, IMP PMID:23349808; EXP PMID:23966468
